# ZNF836 (zinc finger protein 836)

Organism: Homo sapiens
Source: ChEA3 tissue library, skin
Content: genes co-expressed with the factor in samples of this tissue

Co-expressed genes (300):
RP11-100G15.10, RP3-343K2.4, CTD-2349P21.1, KRT8P39, RP11-144G6.13, HNRNPFP1, RSL24D1P5, AC009274.6, AC213203.1, FNTAP1, AC018880.2, CXXC1P1, AC011753.6, CCNG1P1, RASL12, HEATR6, CTD-2124B8.2, RP1-181J22.1, RPS26P54, SNRPCP4, GS1-259H13.13, DDX6P1, ENPP7P5, NAALADL2, RP11-84H6.1,
RP11-158O16.1, TMOD1, SNRPCP2, ASS1P4, AF001550.9, HNRNPA1P23, IFT54, S100PBP, CTD-2651B20.2, AP000343.1, TIMM17BP1, RP11-764I5.1, SPATA9, ENPP7P8, ZNF429, AC004129.9, RP11-450H5.3, RP3-486D24.1, NUFIP1P1, LSP1P2, ASS1P10, AC064850.4, RP11-777J24.1, CBX3P9, NACAP2,
RPS27P27, RP11-346D6.4, RPS26P34, RP5-935K16.2, ZFP1, HNRNPA1P30, CTC-250P20.1, RPL12P12, RP11-466F5.6, RP11-488L18.1, RP11-190G13.4, ZNF667, KLHDC1, HEXIM2, ZNF484, NMT2, PIGFP1, RP11-561O4.1, CDKL3, VSIG10, CRYZL1, AC006028.11, RP11-262H14.11, CYP3A7, RNF170,
CDK3, SNAP25, XX-CR54.1, ASS1P7, RP1-6P5.2, VTI1BP2, ARF4P1, TEN1-CDK3, LRRC34, RP11-330L19.1, SAR1A, TERF1P1, RP11-288E14.2, FGF7P1, CH17-478G19.2, ZNF181, ADGRE1, DIPK1A, HMGN1P19, COPS8P2, RP11-62E14.2, ACTP1, ZNF239, NIT1, SCFD1,
BTF3P14, KLKP1, RP4-641G12.4, IFT22, AC097523.3, EEF1B2P3, MAPRE2, KIZ, RP11-111F16.2, FBXO42, TCERG1L, ST13P4, PTEN, TMEM35B, RPL39P26, RP4-614O4.11, RP11-606P2.1, FBXO17, HNRNPA1P58, RP11-439E19.6, SPDYE17, FTLP2, HNRNPA1P28, ARID5B, APOBEC3F,
CH17-13I23.1, CDC42P3, MAGEB10, NPHS1, ZNF438, AKR1B1P4, OAZ3, AMY1B, RP13-483F6.2, GAPDHP41, SYNJ2BP, RP11-136I14.3, MANBA, U47924.6, CALCOCO2, AMY1A, RP11-182J1.11, RP11-253E3.1, RP11-64K7.1, RP13-93L13.2, MTCYBP2, SPIRE2, RPS23P2, TOGARAM1, HBP1,
GAPDHP15, EEF1A1P42, RP4-667H12.4, CCDC159, PARP4P1, WNT2B, AC079834.1, AC017079.3, RP11-340I6.6, AMER3, RP11-193H5.2, FTLP5, EIF4EP5, RPL7P27, ADPRM, CTB-162E12.1, CTC-543D15.1, PPP1R12BP2, TRBV26OR9-2, RPL7P8, FTLP3, GSTM3, RP11-69L16.5, RP1-179N16.3, ZNF880,
RP11-177A2.5, ZKSCAN2, AC018738.2, TMEM89, RP11-342F17.1, VPS26C, LDHBP1, STARD3NL, RNF216, AC092106.1, RP11-163G10.2, GMEB1, PIGFP2, RPF1, RP11-162A23.5, ZNF528, RPL5P9, RP11-864N7.2, METTL2A, CMC1, C11orf52, MAGOH2P, RP11-449L13.2, MYH7B, RP11-548N1.1,
PBLD, RBM6, RP11-229P13.2, SPDYE11, VN1R82P, RP11-439L8.2, PPIL4, SPCS2P4, SEC22B, NAT16, MYL10, CYP3A43, RP11-133K1.1, CSTL1, GAPDHP27, COX6CP16, HNF1B, CLEC4M, CDC42BPA, RP1-228H13.1, GAPDHP37, ACTL7A, EXOSC7, EEF1A1P8, ACTG1P20,
CRYBB2, GAPDHP21, EEF1A1P34, FGF7, SIGLEC10, GCNT1P3, RPL9P2, MOG, AP000436.4, FAP, DNAAF11, GAPDHP76, COPS8, VDAC1P7, EEF1A1P3, EEF1A1P25, RP11-366M4.1, ZNF529, AC025750.7, IFITM2, AOX2P, RP11-490K7.1, ZNF397, PHB1P11, RPL9P31,
MOGAT3, DDX50P1, PBOV1, SHH, RP11-477G18.1, KB-1980E6.2, CTD-2063L20.1, ARMC10P1, RP11-9D8.1, APOL2, RP11-553P9.1, ATPSCKMT, PCCB, NPFFR2, PEX2, BNC2, EXOC3L2, ZNF526, OR7E21P, PGAM1P12, CACYBPP2, BEX3, APOBEC3C, SCDP1, RP11-74M13.4,
C11orf65, RP11-58A17.2, RAET1K, SERPINB6, SMIM20, ZSCAN26, RPL5P7, GPRASP1, CYCSP10, AC006386.1, AC012005.1, PDXDC2P, RPL15P20, MARCKSL1P2, PFDN4, SLC22A16, ZNF670, MED11, AC074141.3, CTC-535M15.1, RAB33B, SRP54-AS1, RP11-254A17.1, RP1-34L19.1, HRG
